# MP_ABNORMAL_HEART_VENTRICLE_WALL_MORPHOLOGY

Organism: Mus musculus
Source: MSigDB 2026.2.Mm, Mammalian Phenotype Ontology

any structural anomaly of the cardiac wall of the heart ventricles

Members (303):
Tnnc1, Dmd, Robo1, Plvap, Fbn1, Taco1, Vav3, Zfp418, Anks1, Sgcg, Cnot6l, Rbm20, Btbd7, Igfbp3, Mapk7, Acsm1, Hdac2, Scube3, Capn2, Kras, Fbxo22, Fgfr2, Nos1, Zmpste24, Hdac7,
Zmym6, Pfkm, Sirt1, Trabd2b, Shroom3, Slc30a7, Zfp235, Hoxb4, Zswim8, Rit1, Atp1a1, Adora2a, Fkbp1a, Dsg2, Ucp1, Il6, Bysl, Ace2, Irak4, Slit3, Dis3l, Synm, Gys1, Mta1, Mybpc3,
Calr, Cacna1c, Actn2, Tal1, Pfkfb2, Eftud2, Lama4, Nos3, Hopx, Fat3, Lbx1, Pdlim3, Med1, Ryr2, Zdhhc16, Arhgef17, Arb2a, Klf15, Des, Foxj1, E2f6, Abl1, Aars1, Atg13, Hhex,
Srsf5, Adtrp, Eif4h, Hand1, Grk2, Gata4, Plod2, Adam17, Cbl, Smad7, Hmga1, Lmod2, Bud13, Zfpm2, Cmya5, Ncoa6, Mir503hg, Tonsl, Tbx20, Bmp10, Casp8, Gab1, Creld2, Sod3, Cox14,
Egfr, Pax3, Ascc1, Lpo, Prdm4, Lsm1, Sod2, Sema3a, Fnip1, Itgb3, Ldb3, Adm, Hdac9, Rxfp3, Vav2, Pak4, Ctcf, Iqgap3, Slc38a7, Fgf16, Rxra, Pnmt, Rnf41, Ppp3r1, Ankle2,
Mus81, Ap3m2, Tnni3, Leprotl1, Fcrl6, Cav3, Mir1a-2, Nfat5, Mmp9, Dlc1, Fkbp1b, Vegfa, Alpk3, Chfr, Cmtm3, Tab1, Trim54, Vip, Chd4, Itpa, Nrg1, Dnah11, Chd7, Ckmt2, Wdfy3,
Ada, Ighmbp2, Scmh1, Chrd, Klk1, Nppa, Blvrb, Fbxo36, Ndufa6, Speg, Plat, Trip11, Pmm2, Tmem138, Med24, Erg, Slc2a4, Cngb3, Lamp2, Ywhae, Msx3, Slc6a6, Crk, Hras, Hoxa1,
Ptcd2, Bcl6, Pdcd1, Pdgfa, Sos1, Hey2, Pepd, Cav1, Atp13a3, Igf2r, Rheb, Bmp4, Epas1, Krt1, Il6st, Wdr27, Cdc42ep1, Yipf5, Prdm15, Ins2, Memo1, Ap2b1, Trappc10, Fendrr, Mdh1,
Mrgprd, Lrp2, Gpld1, Slc2a12, Trex1, Baiap2, Gaa, Epor, Mef2c, Scn5a, Slc8a1, Hoxa13, Adgrg6, Dsc2, Col1a1, Agtr2, Serac1, Srp72, Raf1, Mylk3, Zfp595, Myh10, Mthfd2, Lemd3, Epo,
Pkd1, Ttn, Tnni3k, Slc6a4, Tead1, Ncor2, Lepr, Ier3, Gata5, Shc1, Cert1, Dhx16, Gja1, Xbp1, Hspb7, Mpp3, Ecsit, Vegfb, Platr4, Arhgap29, Prex2, Men1, Eloa, Terc, Lox,
Sptbn1, Hexim1, Ep300, Gla, Defb43, Grhl2, Irx4, Dnah5, Aplnr, Nkx2-5, Bicra, Emc10, Iqcb1, Ptpn11, Rreb1, Idua, Jun, Bin1, Gucy1a1, Hilpda, Kdm6a, Ndst1, Phc1, Smarcd3, Ptcd1,
Rb1cc1, Txnrd2, 5430431A17Rik, Chga, Dkk1, Ism1, Myh6, Myh11, Ltbp4, Adam19, Smtn, Casq2, Ctsl, Adamts6, Abca1, Cdk13, Mb, Erbb2, Trim63, Oxa1l, Lep, Fzd8, 3425401B19Rik, Lemd2, Atp2a2,
Mospd3, Ppp1r13l, Pparg

Exact source: MP:0031532
